# cholesterol 24-hydroxylase activity

Organism: Canis lupus familiaris
Source: Gene Ontology annotations
Aspect: molecular function
Evidence codes: IBA biological aspect of ancestor; IEA electronic annotation

Catalysis of the reaction: cholesterol + H+ + NADPH + O2 = (24S)-24-hydroxycholesterol + H2O + NADP+.

Genes annotated directly (1):
- CYP46A1 (cytochrome P450 family 46 subfamily A member 1): enables, IEA; IBA

Identifier: GO:0033781
Parent terms: is a oxidoreductase activity, acting on paired donors, with incorporation or reduction of molecular oxygen, reduced flavin or flavoprotein as one donor, and incorporation of one atom of oxygen
